microRNA set: Lsm12
Species: Mus musculus
Database: miEAA, miRTarBase mature

microRNAs (6):
- mmu-miR-129-5p
- mmu-miR-141-3p
- mmu-miR-200a-3p
- mmu-miR-345-5p
- mmu-miR-494-3p
- mmu-miR-7b-5p
